glucoside transmembrane transporter activity
Canis lupus familiaris, Gene Ontology annotations

Enables the transfer of glucosides from one side of a membrane to the other. Glucosides are glycosides in which the sugar group is a glucose residue.

Identifier: GO:0042947
Parent terms: is a carbohydrate derivative transmembrane transporter activity
Aspect: molecular function
Evidence codes: IEA electronic annotation

Genes annotated directly (1):
- SLC50A1 (solute carrier family 50 member 1): enables, IEA
